Organism: Rattus norvegicus
Source: Gene Ontology annotations
Aspect: molecular function
Evidence codes: IBA biological aspect of ancestor; IDA direct assay; IEA electronic annotation; ISO sequence orthology

Genes annotated directly (9):
- Mpg (N-methylpurine-DNA glycosylase): enables, IEA
- Neil2 (nei-like DNA glycosylase 2): enables, IEA
- Ogg1 (8-oxoguanine DNA glycosylase): enables, IDA PMID:9801319
- Neil1 (nei-like DNA glycosylase 1): enables, IEA; ISO
- Neil3 (nei-like DNA glycosylase 3): enables, IEA; IBA; ISO
- Smug1 (single-strand-selective monofunctional uracil-DNA glycosylase 1): enables, ISO
- Mutyh (mutY DNA glycosylase): enables, IDA PMID:14690527; IEA
- Tdg (thymine-DNA glycosylase): enables, IEA; ISO
- Nthl1 (nth-like DNA glycosylase 1): enables, IEA; ISO

Shown not to apply (1):
- Rps3 (ribosomal protein S3): enables, ISO

Further genes annotated to more specific terms (3):
Pcna, Mbd4, Ung

GO term: DNA N-glycosylase activity
Catalysis of the removal of damaged bases by cleaving the N-C1' glycosidic bond between the target damaged DNA base and the deoxyribose sugar. The reaction releases a free base and leaves an apurinic/apyrimidinic (AP) site.
Identifier: GO:0019104
Synonyms: DNA glycosylase activity
Parent terms: is a hydrolase activity, hydrolyzing N-glycosyl compounds; is a catalytic activity, acting on DNA
Child terms with annotated genes: mismatch base pair DNA N-glycosylase activity (4); oxidized base lesion DNA N-glycosylase activity (4); alkylbase DNA N-glycosylase activity (1); deaminated base DNA N-glycosylase activity (3)
